GOBP_NEGATIVE_REGULATION_OF_EPIDERMIS_DEVELOPMENT
Homo sapiens, MSigDB 2026.2.Hs, GO biological process

negative regulation of epidermis development

Exact source: GO:0045683

Members (10):
- REG3G (regenerating family member 3 gamma)
- SRSF6 (serine and arginine rich splicing factor 6)
- KRT15 (keratin 15)
- GDF3 (growth differentiation factor 3)
- DLL1 (delta like canonical Notch ligand 1)
- OVOL2 (ovo like zinc finger 2)
- HOXA7 (homeobox A7)
- EXTL3 (exostosin like glycosyltransferase 3)
- SHOC2 (SHOC2 leucine rich repeat scaffold protein)
- REG3A (regenerating family member 3 alpha)
